Gene list: c-Myb
Species: Homo sapiens
Database: Harmonizome dataset MotifMap Predicted Transcription Factor Targets
Description: v-myb avian myeloblastosis viral oncogene homolog. This gene encodes a transcription factor that is a member of the MYB family of transcription factor genes. The protein contains three domains, an N-terminal DNA-binding domain, a central transcriptional activation domain and a C-terminal domain involved in transcriptional repression. This protein plays an essential role in the regulation of hematopoiesis and may play a role in tumorigenesis. Alternative splicing results in multiple transcript variants. [provided by RefSeq, Jun 2009] (NCBI Entrez Gene Database, 4602)
Set type: transcription factor
Association: target gene-transcription factor associations predicted using known transcription factor binding site motifs
Measurement: association by computational motif search

Genes (32):
ACVR1B NDUFS2 PAXIP1 EXOC3L1 FAM110D MYL6B RAPGEF2 MAEL VRTN TOX2 PRRT2 KCNMB2 MIR4696 ATOH1 UNK IFT172 PRELID2 KCNJ3 SKP1P2 MIR10B KLF5 MAMLD1 RTL9 FGF16 PDE11A
MBD6 MIR5687 SEC31B LRRC52 CLCN7 CHD3 CEP44
